GO term: positive regulation of transcription by RNA polymerase I
Species: Arabidopsis thaliana
Database: Gene Ontology annotations
Description: Any process that activates or increases the frequency, rate or extent of transcription mediated by RNA polymerase I.
Identifier: GO:0045943
Synonyms: positive regulation of transcription from Pol I promoter; positive regulation of transcription from RNA polymerase I promoter; up regulation of transcription from RNA polymerase I promoter; up-regulation of transcription from RNA polymerase I promoter; upregulation of transcription from RNA polymerase I promoter
Parent terms: is a regulation of transcription by RNA polymerase I; is a positive regulation of DNA-templated transcription
Regulates: positively regulates transcription by RNA polymerase I
Child terms with annotated genes: positive regulation of transcription of nucleolar large rRNA by RNA polymerase I (3)
Aspect: biological process
Evidence codes: IBA biological aspect of ancestor

Genes annotated directly (3):
- AT1G26370 (RNA helicase family protein): involved in, IBA
- SWA1 (transducin family protein / WD-40 repeat family protein): involved in, IBA
- AT3G06530 (ARM repeat superfamily protein): involved in, IBA

Further genes annotated to more specific terms (3):
AT4G35370, AT4G18900, AT4G18905
